# morphogenesis of embryonic epithelium

Organism: Homo sapiens
Source: Gene Ontology annotations
Aspect: biological process
Evidence codes: IBA biological aspect of ancestor; IEA electronic annotation; ISS sequence or structural similarity

The process in which the anatomical structures of embryonic epithelia are generated and organized.

Genes annotated directly (3):
- FGFR2 (fibroblast growth factor receptor 2): involved in, ISS
- KDF1 (keratinocyte differentiation factor 1): involved in, ISS; IEA
- TBX18 (T-box transcription factor 18): involved in, IBA

Further genes annotated to more specific terms (56):
BBS4, BCL10, BMP5, BMP7, CELSR1, COBL, DEAF1, DLC1, DVL2, FOLR1, FUZ, GATA3, GDNF, GREM1, GRHL2, GRHL3, HES5, IFT122, IRX1, IRX2, IRX3, KDM2B, LMO4, LRP2, MTHFD1,
MTHFD1L, MTHFR, NOG, OSR1, PALS1, PAX2, PAX8, PHACTR4, PLXNB2, PRICKLE1, PTCH1, RALA, SCRIB, SEMA4C, SIX1, SKI, SLC39A12, SOX11, SOX8, SOX9, STIL, TFAP2A, TGFB1, TGFB2, TRAF6,
TSC2, VANGL2, VASP, WNT16, WNT5A, WNT7B

Identifier: GO:0016331
Parent terms: is a morphogenesis of an epithelium; is a embryonic morphogenesis
Child terms with annotated genes: embryonic epithelial tube formation (50); neural fold formation (2); optic cup morphogenesis involved in camera-type eye development (6); establishment or maintenance of polarity of embryonic epithelium (2); mammary gland bud formation (1)
